Organism: Rattus norvegicus
Source: Gene Ontology annotations
Aspect: molecular function
Evidence codes: IEA electronic annotation; ISO sequence orthology

Genes annotated directly (1):
- Fasn (fatty acid synthase): enables, IEA; ISO

GO term: [acyl-carrier-protein] S-acetyltransferase activity
Catalysis of the reaction: acetyl-CoA + [acyl-carrier protein] = CoA + acetyl-[acyl-carrier protein].
Identifier: GO:0004313
Synonyms: [acyl-carrier protein] S-acetyltransferase activity; ACP S-acetyltransferase activity
Parent terms: is a S-acetyltransferase activity
